Organism: Drosophila melanogaster
Source: Alliance of Genome Resources disease annotations
Evidence codes: IEA electronic annotation

Associated genes (5):
- Vha100-1 (Vacuolar H[+] ATPase 100kD subunit 1): implicated via orthology, IEA based on TCIRG1 (Hsa), Tcirg1 (Mmu), VPH1 (Sce)
- Vha100-2 (Vacuolar H[+] ATPase 100kD subunit 2): implicated via orthology, IEA based on TCIRG1 (Hsa), Tcirg1 (Mmu), VPH1 (Sce)
- Vha100-3 (Vacuolar H[+] ATPase 100kD subunit 3): implicated via orthology, IEA based on TCIRG1 (Hsa), Tcirg1 (Mmu), VPH1 (Sce)
- Vha100-4 (Vacuolar H[+] ATPase 100kD subunit 4): implicated via orthology, IEA based on TCIRG1 (Hsa), Tcirg1 (Mmu), VPH1 (Sce)
- Vha100-5 (Vacuolar H[+] ATPase 100kD subunit 5): implicated via orthology, IEA based on TCIRG1 (Hsa), Tcirg1 (Mmu), VPH1 (Sce)

Disease: autosomal recessive osteopetrosis 1
An osteopetrosis characterized by autosomal recessive inheritance that has material basis in homozygous or compound heterozygous mutation in the TCIRG1 gene on chromosome 11q13.2.
Identifier: DOID:0110942
Synonyms: Albers-Schonberg Disease, Autosomal Recessive; infantile malignant osteopetrosis 1; Marble Bones, Autosomal Recessive; OPTB1; TCIRG1-RELATED CONDITION; TCIRG1-RELATED DISORDERS
Parent terms: is a autosomal recessive disease; is a osteopetrosis
